Organism: Nakaseomyces glabratus CBS 138
Source: Gene Ontology annotations
Aspect: biological process
Evidence codes: IEA electronic annotation

Genes annotated directly (1):
- CAGL0C00517g: acts upstream of or within, IEA

GO term: protein localization to lateral cortical node
A process in which a protein is transported to, or maintained in, a location within a lateral cortical node.
Identifier: GO:1903360
Synonyms: protein localisation in lateral cortical node; protein localisation to lateral cortical node; protein localization in lateral cortical node
Parent terms: is a protein localization to cell cortex
